microRNA set: regulation of receptor recycling (GO:0001919)
Species: Homo sapiens
Database: miEAA, GO Annotations indirect mature

microRNAs (59):
- hsa-let-7c-5p
- hsa-miR-106a-5p
- hsa-miR-106b-5p
- hsa-miR-1183
- hsa-miR-1226-3p
- hsa-miR-1236-3p
- hsa-miR-124-3p
- hsa-miR-1250-3p
- hsa-miR-150-5p
- hsa-miR-16-5p
- hsa-miR-17-5p
- hsa-miR-186-3p
- hsa-miR-20a-5p
- hsa-miR-20b-5p
- hsa-miR-210-3p
- hsa-miR-221-3p
- hsa-miR-26a-5p
- hsa-miR-302b-5p
- hsa-miR-302d-5p
- hsa-miR-3200-5p
- hsa-miR-3613-3p
- hsa-miR-4251
- hsa-miR-4329
- hsa-miR-4446-5p
- hsa-miR-4495
- hsa-miR-4666b
- hsa-miR-4691-5p
- hsa-miR-505-5p
- hsa-miR-519a-3p
- hsa-miR-519b-3p
- hsa-miR-519c-3p
- hsa-miR-519d-3p
- hsa-miR-526b-3p
- hsa-miR-539-5p
- hsa-miR-548ac
- hsa-miR-548ae-3p
- hsa-miR-548ah-3p
- hsa-miR-548aj-3p
- hsa-miR-548am-3p
- hsa-miR-548aq-3p
- hsa-miR-548bb-3p
- hsa-miR-548d-3p
- hsa-miR-548h-3p
- hsa-miR-548j-3p
- hsa-miR-548x-3p
- hsa-miR-548z
- hsa-miR-553
- hsa-miR-574-5p
- hsa-miR-646
- hsa-miR-6761-5p
- hsa-miR-6792-3p
- hsa-miR-6792-5p
- hsa-miR-6806-5p
- hsa-miR-6867-5p
- hsa-miR-6872-3p
- hsa-miR-7-5p
- hsa-miR-877-3p
- hsa-miR-93-5p
- hsa-miR-933
